# negative regulation of intracellular signal transduction (GO:1902532)

Organism: Mus musculus
Source: miEAA, GO Annotations mature

microRNAs (1):
mmu-miR-34a-5p
